Organism: Homo sapiens
Source: Harmonizome
Anatomical structure and cell type biomarker annotations from the HuBMAP ASCT+B tables, augmented with RNA-seq coexpression data from ARCHS4

Brain_CT2_Splat 366: DACH1, EBF3, KLHL1, TCF7L2
Small intestine_CT1_goblet cell: CLCA4, ITLN1, MUC2, SLC26A2
Kidney_CT2_Transitional principal-intercalated cell: FXYD4, SLC26A7, SLC4A9
Brain_CT2_Midi 433: HHIP, PRSS12, RELN
Large intestine_CT1_venous endothelium: CD34, CD36, CD93, PECAM1
Brain_CT2_Splat 425: ESR1, LHX6
Brain_CT2_DLIT 142: CD2, CD3E, SH2D1A, THEMIS, TRAT1
Large intestine_CT1_lymphatic endothelium: CD274, NCAM1, PECAM1, UCHL1
Brain_CT2_Splat 346: ITGA11, LMX1B
Small intestine_CT1_plasma: IGLL5, SDC1
Brain_CT2_Splat 340: LHX9, ONECUT1
Thoracic thymus_CT1_eosinophil: CD33, IDO1
Fallopian tube_CT1_CD8+ T-cell: CD2, CD247, CD3D, CD3E, TRBC1
Lymph node_CT1_B Cell: CD19, HLA-DRA, KRT20, MS4A1
Lymph node_CT1_Sympathetic Neuron: NCAM1, UCHL1
Brain_CT2_Splat 347: EBF3, HOXB3, PAX2
Brain_CT2_EMSN 233: CADPS2, PCDH11X
Brain_CT2_CGE 289: TAC3
Brain_CT2_Astro 61: AQP1, GFAP
Brain_CT2_CGE 288: CA2, CRH, CXCL14, ROR2
Prostate gland_CT1_interstitial fibroblast: C7, DCN, MFAP4
Trachea_CT1_tracheobronchial chondrocyte: COL1A2, COL2A1, DCN, MFAP4, SOX9
Brain_CT2_Splat 367: PRLR, TAC1, TCF7L2
Brain_CT2_Misc 170: DCN, GRB14
Brain_CT2_CGE 279: CXCL14, DOCK8, FREM2
Brain_CT2_Splat 338: FSHR, HOXD3
Brain_CT2_Splat 376: ZFHX3
Brain_CT2_Thex 446: DCDC2C
Brain_CT2_MGE 255: BCHE, HGF
Brain_CT2_Astro 55: FGFR3, HPSE2, WIF1

Collection: HuBMAP ASCT+B Augmented with RNA-seq Coexpression
